Organism: Homo sapiens
Source: MSigDB 2026.2.Hs, GO biological process

Members (25):
- BMP7 (bone morphogenetic protein 7)
- NOG (noggin)
- APLNR (apelin receptor)
- ENG (endoglin)
- DCHS1 (dachsous cadherin-related 1)
- TBX20 (T-box transcription factor 20)
- RBPJ (recombination signal binding protein for immunoglobulin kappa J region)
- NOTCH1 (notch receptor 1)
- BMPR1A (bone morphogenetic protein receptor type 1A)
- BMP5 (bone morphogenetic protein 5)
- ACVR1 (activin A receptor type 1)
- TGFBR1 (transforming growth factor beta receptor 1)
- HEY2 (hes related family bHLH transcription factor with YRPW motif 2)
- ROBO2 (roundabout guidance receptor 2)
- ROBO1 (roundabout guidance receptor 1)
- SNAI1 (snail family transcriptional repressor 1)
- HEYL (hes related family bHLH transcription factor with YRPW motif like)
- TGFB2 (transforming growth factor beta 2)
- SNAI2 (snail family transcriptional repressor 2)
- SMAD4 (SMAD family member 4)
- TBX3 (T-box transcription factor 3)
- FGF8 (fibroblast growth factor 8)
- BMP2 (bone morphogenetic protein 2)
- TGFBR2 (transforming growth factor beta receptor 2)
- TBX2 (T-box transcription factor 2)

Set: GOBP_ENDOCARDIAL_CUSHION_FORMATION
endocardial cushion formation
Exact source: GO:0003272
